transcription coactivator activity (GO:0003713)
Danio rerio, FishEnrichr library GO Molecular Function 2018

Set type: genes annotated to a Gene Ontology molecular function

Genes (90):
prkcbb, sfr1, nr1d1, vgll2a, nr1d4a, mysm1, zgc:123305, vdra, kmt2d, maml3, ppargc1b, taf7, med20, mta1, atxn7l3a, maml1, taf11, jund, mta2, jmy, cited4a, drap1, wbp2nl, tdrd3, cited4b,
pprc1, jupa, taf6l, vgll2b, sub1a, rarga, phf2, setd3, kmt2ca, nrip1b, thrab, si:dkey-93h22, nrip1a, ppardb, sub1b, trip4, carm1, pparg, ctnnb2, kat2a, pparaa, lpin1a, junba, wbp2, med31,
nr1h4, ctnnb1, eny2, mta3, june, nr1d4b, ncoa6, nr1d2b, ppargc1a, thrb, dr1, vdrb, arid5b, jupb, gtf2a2, junbb, nr1h3, jun, kmt2cb, nr1h5, cited2, rargb, thraa, pparab, tada2b,
sra1, tada2a, tada1, rarab, LOC100535468, pparda, ncoa2, usp16, si:ch73-21k16, raraa, ncoa3, tada3l, ncoa1, tfap2b, nr1i2
